STK39 (serine/threonine kinase 39)
Homo sapiens, KEA3, Cheng.PPI library

Content: binding partners compiled by Cheng and colleagues

Interacting proteins (14):
- SLC12A1 (solute carrier family 12 member 1)
- CD46 (CD46 molecule)
- SLC12A2 (solute carrier family 12 member 2)
- LMTK1 (lemur tail kinase 1)
- RELT (RELT TNF receptor)
- MBP (myelin basic protein)
- MAPK14 (mitogen-activated protein kinase 14)
- PRKCQ (protein kinase C theta)
- CTNNB1 (catenin beta 1)
- SLC12A6 (solute carrier family 12 member 6)
- HSPH1 (heat shock protein family H (Hsp110) member 1)
- GSN (gelsolin)
- WNK4 (WNK lysine deficient protein kinase 4)
- OTOF (otoferlin)
